# ZNF579 (zinc finger protein 579)

Organism: Homo sapiens
Source: ChEA3 tissue library, brain
Content: genes co-expressed with the factor in samples of this tissue

Co-expressed genes (300):
CTB-63M22.1, RPS26, RPS21, FAM110A, RPS10, AC006386.1, AC012005.1, RP11-621K7.1, RPL11, RP11-36C20.1, RPL32, RPSA, RPS13, RPL28, RPS2, RPL13, RPL24, RPL35A, NOP53, NACA, RPL36, RPL37, SLC25A6, RPS29, RPS17,
RPS20, RPS6, RPL12, RPL10A, BTF3, AC018738.2, RPL14, RPS28, LRRC75A, RPL38, CTD-2248H3.1, AC090498.1, RPL6, RPL35, RPL31, ZNF90, AC016739.2, RPS16, AC010970.2, FAU, RPS23, NACA4P, GATC, RP3-476K8.4, RPS19,
RPL36A-HNRNPH2, IGDCC3, RP11-864N7.2, PCBP1, RPS12, RPL22, RPL27, RPL18, RPLP2, UBA52, RPL13A, RPL17, RPS8, BRI3, RP11-452G18.2, PCBP2, RPL36AL, ATP5F1AP2, RPL17-C18orf32, RPS12P5, RPS4X, ANP32B, RPLP0P2, RP11-302I18.1, UBE2I,
SMARCD1, RP11-182J1.11, ENPP7P13, MTND5P34, RP11-226F19.1, AC007967.4, MTND3P3, RP11-677O4.5, USP9YP17, AP000351.4, AC074033.1, RP11-467L19.6, USP9YP33, KRTAP9-11P, GU182357.6, LARP1BP3, RP11-539E17.3, RP11-618I10.3, ELOCP15, ELOCP8, USP9YP15, IGKV1OR2-11, IGKV1OR2-9, RP11-31A23.1, CT476828.1,
CT476828.10, CT476828.12, CT476828.13, CT476828.14, CT476828.16, CT476828.17, CT476828.18, CT476828.19, CT476828.2, CT476828.23, CT476828.24, CT476828.25, CT476828.3, CT476828.4, CT476828.6, CT476828.9, AC009892.5, AC114755.2, DUX4L1, DUX4L2, DUX4L3, DUX4L5, DUX4L6, LL22NC03-48A11.14, AC009237.13,
CTD-2331H12.9, AC015818.6, RP11-485B17.3, RP5-905H7.4, ELOCP35, CHEK2P5, SLC25A1P2, AC007967.2, TSPY18P, TSPY19P, RP13-77O11.11, RP11-100N3.2, IGHV1-68, RPL7AP13, RP13-77O11.8, SSX15P, SNRPGP7, RP5-1193P9.2, IGKV2-4, IGHV3OR16-6, AC006070.12, CTD-3216D2.4, TSPY21P, AC009121.1, RP5-1021I20.7,
RP11-417P24.1, TSPY16P, RP11-395E19.5, RP11-564H18.1, RP1-81D8.6, ELOCP12, ELOCP6, IGHV1-14, RP11-153F5.2, KRT18P53, IGLV3-30, IGHJ1P, IGHD2OR15-2A, IGHD2OR15-2B, AC005042.1, AC006499.9, AC008622.1, AC010518.2, AC011380.1, AC012363.1, AC016734.1, AC022210.1, AC026449.1, AC055866.1, AC063956.1,
AC063956.2, AC069499.1, AC073130.2, AC098784.1, AC104581.1, AC105009.1, AL135842.1, AL138751.1, AL158839.1, AL162426.1, AL356135.1, AP001888.1, CH17-184J24.5, CR759815.1, CR847794.1, CT476828.15, CT476828.7, CT476828.8, GU182339.12, GU182339.6, GU182343.5, GU182347.12, GU182352.6, GU182354.3, GU182354.5,
GU182358.3, IGHD1-1, IGHD1-14, IGHD1-20, IGHD1-26, IGHD1-7, IGHD1OR15-1A, IGHD1OR15-1B, IGHD2-15, IGHD2-2, IGHD2-21, IGHD2-8, IGHD3-16, IGHD3-22, IGHD3-3, IGHD3-9, IGHD4-11, IGHD4-17, IGHD4-23, IGHD4-4, IGHD4OR15-4A, IGHD4OR15-4B, IGHD5-12, IGHD5-18, IGHD5-24,
IGHD5-5, IGHD5OR15-5A, IGHD5OR15-5B, IGHD6-13, IGHD6-19, IGHD6-25, IGHD6-6, IGHD7-27, IGHVIII-22-2, MICG, NMTRS-TGA3-1, RP1-66C13.2, RP11-145M9.2, RP11-157B13.10, RP11-324E6.8, RP11-467N20.8, RP4-655C5.7, RP6-166C19.18, RP6-166C19.23, TEX28P1, TEX28P2, TRBD1, TRDD1, TRDD2, TRDD3,
USP9YP24, VN1R105P, WI2-1043J20.1, XXBAC-BCX105G6.11, ZNF736P12Y, GU182353.5, GU182355.5, CDY2B, RP11-510N19.3, CH17-184J24.3, CH17-184J24.4, CH17-220P3.1, CH17-220P3.2, CH17-220P3.3, RP11-1437A8.2, GU182360.3, IGKV2D-36, RP11-586K12.7, RP11-413N13.1, AL049872.1, AC018902.1, REXO1L9P, DASS-397D15.5, BNIP3P2, ZYXP1,
CH17-60O17.4, IGHVII-67-1, IGKV2-36, RP11-163I18.2, ZNF736P4Y, RP11-453N3.7, AC007322.5, RP11-552E4.4, IGLJ4, IGHV3-54, CSTP2, RP11-434J24.3, RP11-651H2.1, RPL37P21, RP5-1014O16.9, MTND3P24, IGHJ2P, IGLV3-17, IGHV3-65, TSPY25P, TRBJ2-1, RP11-147B8.3, AC053503.2, MTND1P1, RP11-468N14.3
